Pathway: Cetuximab Action Pathway
Species: Homo sapiens
Database: SMPDB, Enrichment Map gene sets
Identifier: SMP0000474

Genes (1):
EGFR
